Gene set: hes5
Organism: Homo sapiens
Source: Harmonizome dataset GeneRIF Biological Term Annotations
Set type: biological term
Association: gene-biological term associations from literature-supported statements describing functions of genes
Measurement: association by literature curation
hes family bHLH transcription factor 5. This gene encodes a member of a family of basic helix-loop-helix transcriptional repressors. The protein product of this gene, which is activated downstream of the Notch pathway, regulates cell differentiation in multiple tissues. Disruptions in the normal expression of this gene have been associated with developmental diseases and cancer. [provided by RefSeq, Dec 2008] (NCBI Entrez Gene Database, 388585)

Genes (5):
- FBXW7 (F-box and WD repeat domain containing 7)
- HES5 (hes family bHLH transcription factor 5)
- NOTCH1 (notch receptor 1)
- NOTCH3 (notch receptor 3)
- RUNX1T1 (RUNX1 partner transcriptional co-repressor 1)
